Organism: Homo sapiens
Source: miEAA, GO Annotations indirect mature

microRNAs (192):
hsa-miR-103a-3p, hsa-miR-107, hsa-miR-1182, hsa-miR-1207-5p, hsa-miR-122-3p, hsa-miR-1224-3p, hsa-miR-1228-3p, hsa-miR-124-3p, hsa-miR-1252-3p, hsa-miR-1271-3p, hsa-miR-1273h-5p, hsa-miR-1301-5p, hsa-miR-1304-3p, hsa-miR-130b-5p, hsa-miR-142-3p, hsa-miR-149-3p, hsa-miR-155-5p, hsa-miR-1909-3p, hsa-miR-1915-3p, hsa-miR-192-5p, hsa-miR-193b-3p, hsa-miR-197-3p, hsa-miR-1976, hsa-miR-212-5p, hsa-miR-214-5p,
hsa-miR-215-5p, hsa-miR-219a-1-3p, hsa-miR-221-3p, hsa-miR-23b-3p, hsa-miR-25-3p, hsa-miR-30b-3p, hsa-miR-3124-3p, hsa-miR-3130-3p, hsa-miR-3149, hsa-miR-3150b-3p, hsa-miR-3160-3p, hsa-miR-3160-5p, hsa-miR-3174, hsa-miR-3190-5p, hsa-miR-3192-5p, hsa-miR-32-5p, hsa-miR-328-3p, hsa-miR-335-3p, hsa-miR-34a-5p, hsa-miR-363-3p, hsa-miR-367-3p, hsa-miR-3672, hsa-miR-3675-3p, hsa-miR-3685, hsa-miR-3689a-3p,
hsa-miR-3689b-3p, hsa-miR-3689c, hsa-miR-3689d, hsa-miR-371a-5p, hsa-miR-371b-5p, hsa-miR-372-5p, hsa-miR-373-5p, hsa-miR-377-5p, hsa-miR-378a-5p, hsa-miR-384, hsa-miR-3925-3p, hsa-miR-3926, hsa-miR-3934-5p, hsa-miR-4252, hsa-miR-4261, hsa-miR-4267, hsa-miR-4279, hsa-miR-4294, hsa-miR-4321, hsa-miR-4325, hsa-miR-4454, hsa-miR-4487, hsa-miR-4496, hsa-miR-4524b-3p, hsa-miR-4537,
hsa-miR-455-3p, hsa-miR-4639-3p, hsa-miR-4640-5p, hsa-miR-4676-5p, hsa-miR-4684-5p, hsa-miR-4689, hsa-miR-4710, hsa-miR-4712-5p, hsa-miR-4722-3p, hsa-miR-4726-3p, hsa-miR-4726-5p, hsa-miR-4727-5p, hsa-miR-4728-5p, hsa-miR-4735-5p, hsa-miR-4753-3p, hsa-miR-4763-3p, hsa-miR-4768-5p, hsa-miR-4769-3p, hsa-miR-4775, hsa-miR-4784, hsa-miR-4786-5p, hsa-miR-485-3p, hsa-miR-490-3p, hsa-miR-493-3p, hsa-miR-498-5p,
hsa-miR-5009-3p, hsa-miR-500b-3p, hsa-miR-508-5p, hsa-miR-5093, hsa-miR-511-5p, hsa-miR-513c-5p, hsa-miR-514b-5p, hsa-miR-539-3p, hsa-miR-544a, hsa-miR-548s, hsa-miR-550a-3-5p, hsa-miR-550a-5p, hsa-miR-5571-3p, hsa-miR-558, hsa-miR-5584-5p, hsa-miR-564, hsa-miR-5690, hsa-miR-571, hsa-miR-575, hsa-miR-590-3p, hsa-miR-604, hsa-miR-6073, hsa-miR-6086, hsa-miR-616-5p, hsa-miR-647,
hsa-miR-6499-3p, hsa-miR-6502-5p, hsa-miR-6514-3p, hsa-miR-6516-5p, hsa-miR-6722-3p, hsa-miR-6727-3p, hsa-miR-6746-5p, hsa-miR-6747-3p, hsa-miR-6762-3p, hsa-miR-6762-5p, hsa-miR-6764-5p, hsa-miR-6767-3p, hsa-miR-6769a-3p, hsa-miR-6771-3p, hsa-miR-6771-5p, hsa-miR-6779-5p, hsa-miR-6780a-5p, hsa-miR-6785-5p, hsa-miR-6790-3p, hsa-miR-6794-3p, hsa-miR-6799-5p, hsa-miR-6807-5p, hsa-miR-6808-5p, hsa-miR-6809-3p, hsa-miR-6811-3p,
hsa-miR-6813-3p, hsa-miR-6817-5p, hsa-miR-6819-3p, hsa-miR-6821-3p, hsa-miR-6830-3p, hsa-miR-6833-3p, hsa-miR-6840-3p, hsa-miR-6842-3p, hsa-miR-6845-5p, hsa-miR-6847-3p, hsa-miR-6849-3p, hsa-miR-6851-5p, hsa-miR-6858-3p, hsa-miR-6858-5p, hsa-miR-6864-3p, hsa-miR-6872-3p, hsa-miR-6877-3p, hsa-miR-6883-5p, hsa-miR-6893-5p, hsa-miR-7106-5p, hsa-miR-7113-5p, hsa-miR-764, hsa-miR-766-3p, hsa-miR-766-5p, hsa-miR-769-5p,
hsa-miR-770-5p, hsa-miR-7702, hsa-miR-7703, hsa-miR-7847-3p, hsa-miR-7851-3p, hsa-miR-7854-3p, hsa-miR-7855-5p, hsa-miR-7975, hsa-miR-7977, hsa-miR-874-5p, hsa-miR-891a-3p, hsa-miR-921, hsa-miR-92a-1-5p, hsa-miR-92a-3p, hsa-miR-92b-3p, hsa-miR-940, hsa-miR-96-5p

microRNA set: chromosome organization involved in meiotic cell cycle (GO:0070192)
